Organism: Homo sapiens
Source: ChEA3 tissue library, all tissues
Content: genes co-expressed with the factor in samples of this tissue

Co-expressed genes (300):
RASGEF1C, AC067940.1, NDUFS7, ZNF414, RP11-38O23.4, RP11-354K4.1, C12orf57, TRIM41, WFIKKN1, TIGD5, HES7, ZNF688, LENEP, KLLN, TAF1D, RAB26, DPP9, TMC5, ZNF446, CRYBB1, PEX39, ACP4, P2RY11, TMEM120B, MSLNL,
AC004980.7, BEST1, FZR1, MCCD1, MAP3K12, DNASE1L2, IGLV2-34, BTN3A2, TMEM107, GGCX, SLC25A48, OR6L2P, ST3GAL2, SPSB2, SHF, SFI1, LRRC24, CIMAP1A, DMPK, WDR74, GSTT1, CTB-60B18.10, E4F1, RNF150, MAGED4,
SCAND2P, FSD2, ADRB1, MCRIP2, AJM1, RCE1, PLEKHA3, ZNF276, BRICD5, JMJD8, RNF225, SULT1A1, B3GALT4, ANTKMT, KAZALD1, RPSAP48, CHST5, RTEL1-TNFRSF6B, NTN3, ZNF79, KLF15, ZNF557, COX20, FREY1, GTF2IRD2,
SHOX, RECQL4, TAS1R3, PGBD4, SLC27A1, DNASE1, SLITRK5, GPR179, RAB11FIP3, EMX2, MRNIP, CSNK1D, EME2, ZNF324, ENKD1, CIMAP1B, PRR25, BLTP3A, MTHFD2P1, RP1-34L19.1, FOXD4L4, FSCN2, PTGIR, EIF4A2, NQO2,
IFFO1, ABC7-42418200C9.1, CSKMT, RAB12, HEXIM1, MMACHC, HS3ST1, KCNJ2, MARVELD2, ING1, DNAAF8, TRIM72, EIF4A1, CDKL1, RXFP4, CDC5L, MYO10, TMEM184A, SGSH, GPR35, HNRNPA1P54, RABL6, FOXF2, HSD17B1P1, LRRC37A,
UFSP1, CTC1, HAGHL, CBFA2T2, YY1AP1, BPNT1, CCDC57, PEX26, RPS6KA6, CH17-270A2.2, AP1M1, PRSS53, MAVS, HYPK, CNNM2, VDAC1P8, ALG14, USF1, BROX, ZNF814, DAW1, ZNF347, ZFR2, MPI, USP27X,
SMIM29, SIAE, GSTO2, CCDC24, TNFSF13B, RNF224, RPS2P45, SENP3-EIF4A1, CARD14, SAMD12, SLC33A2, RP11-69H7.2, MTRNR2L7, KRT8P29, ZNF578, CHST12, SLFNL1, VPS53, TEDDM1, LIPH, ARHGDIA, MSH4, KCNJ3, CENATAC, TEX2,
PCDHB1, TSPAN10, UBAP2, CTU2, P2RX5-TAX1BP3, CTD-2521M24.13, SYT12, HEMK1, TRIM73, MICA, GLI4, IRF2BPL, C15orf40, C5AR2, DPP6, H4C16, STUM, SLC60A2P1, CIAO3, AFMID, AC008686.1, C20orf144, LRMDA, PMS2P2, TLCD2,
PANO1, ZNF774, MORC2, POU2F3, PLAG1, SPHK2, BRAT1, SPIRE2, NIFKP4, ARGFXP1, GGA3, RP11-347C12.3, YIPF4, ZNF646, NEUROD2, ATAD3C, SNHG32, GBP1P1, MARCKSL1P2, SFXN2, GPR83, H2BC15, SENP2, SLC35E3, GAREM2,
UST, PIAS2, METRN, RPS3AP46, KCNJ15, MZF1, PDZD7, SCUBE1, REX1BD, EXOSC6, CA5A, WBP1, MAPKBP1, ZNF66, OPA3, AICDA, IFNL3P1, LRRC69, CNR2, TFAP4, USP8, ZNF831, FOXD4L3, DNAJB5P1, CFAP410,
TMEM134, IL12RB1, GCM1, RTL1, H4C5, ZNF556, NEUROD1, MFSD12, ZBTB45, ZNF891, RP11-20I23.3, GPALPP1, LPIN3, PTGER1, FAM131A, P2RX2, ACTL11P, SLITRK4, MC1R, CACNA1A, ZNHIT2, ZNF302, PDGFA, RRN3P3, ZNF26,
KB-1980E6.2, SCLY, ARFGAP2, SYAP1, RHOF, RP11-473P24.2, AC006014.8, H4C15, TRIM52, TLCD1, MTCO1P22, SMPD3, ZBTB25, TTI2, SNX22, WDR97, TSPAN31, GPR85, GDPGP1, PPIAL4G, CGB7, KLB, SAG, ARIH1, BTBD7P1

Transcription factor: DBP (D-box binding PAR bZIP transcription factor)
